GOBP_MODIFIED_AMINO_ACID_BIOSYNTHETIC_PROCESS
Mus musculus, MSigDB 2026.2.Mm, GO biological process

modified amino acid biosynthetic process

Exact source: GO:0042398

Members (48):
- Acadm (acyl-Coenzyme A dehydrogenase, medium chain)
- Aldh9a1 (aldehyde dehydrogenase 9, subfamily A1)
- Bbox1 (gamma-butyrobetaine hydroxylase 1)
- Shmt2 (serine hydroxymethyltransferase 2 (mitochondrial))
- Mthfd2l (methylenetetrahydrofolate dehydrogenase (NADP+ dependent) 2-like)
- Mthfd1l (methylenetetrahydrofolate dehydrogenase (NADP+ dependent) 1-like)
- Mgst2 (microsomal glutathione S-transferase 2)
- Eif2ak3 (eukaryotic translation initiation factor 2 alpha kinase 3)
- Fpgs (folylpolyglutamyl synthetase)
- Slc25a45 (solute carrier family 25, member 45)
- Dhfr (dihydrofolate reductase)
- Gclc (glutamate-cysteine ligase, catalytic subunit)
- Plscr1 (phospholipid scramblase 1)
- Ftcd (formiminotransferase cyclodeaminase)
- Rnf7 (ring finger protein 7)
- Mthfr (methylenetetrahydrofolate reductase)
- Gamt (guanidinoacetate methyltransferase)
- Gch1 (GTP cyclohydrolase 1)
- Ptdss2 (phosphatidylserine synthase 2)
- Mthfsl (5, 10-methenyltetrahydrofolate synthetase-like)
- Slc1a2 (solute carrier family 1 (glial high affinity glutamate transporter), member 2)
- Folr1 (folate receptor alpha)
- Ckb (creatine kinase, brain)
- Mthfd2 (methylenetetrahydrofolate dehydrogenase (NAD+ dependent), methenyltetrahydrofolate cyclohydrolase)
- Aldh1l1 (aldehyde dehydrogenase 1 family, member L1)
- Mthfd1 (methylenetetrahydrofolate dehydrogenase (NADP+ dependent), methenyltetrahydrofolate cyclohydrolase, formyltetrahydrofolate synthase)
- Ckm (creatine kinase, muscle)
- Nfe2l2 (nuclear factor, erythroid derived 2, like 2)
- Sephs2 (selenophosphate synthetase 2)
- Mthfs (5, 10-methenyltetrahydrofolate synthetase)
- Sephs1 (selenophosphate synthetase 1)
- Gclm (glutamate-cysteine ligase, modifier subunit)
- Tyms (thymidylate synthase)
- Slc1a1 (solute carrier family 1 (neuronal/epithelial high affinity glutamate transporter, system Xag), member 1)
- Cryaa (crystallin, alpha A)
- Sardh (sarcosine dehydrogenase)
- Gatm (glycine amidinotransferase (L-arginine:glycine amidinotransferase))
- Dmgdh (dimethylglycine dehydrogenase precursor)
- Atic (5-aminoimidazole-4-carboxamide ribonucleotide formyltransferase/IMP cyclohydrolase)
- Hagh (hydroxyacyl glutathione hydrolase)
- Ckmt1 (creatine kinase, mitochondrial 1, ubiquitous)
- Ggt1 (gamma-glutamyltransferase 1)
- Gss (glutathione synthetase)
- Ptdss1 (phosphatidylserine synthase 1)
- Slc7a11 (solute carrier family 7 (cationic amino acid transporter, y+ system), member 11)
- Shmt1 (serine hydroxymethyltransferase 1 (soluble))
- Slc46a1 (solute carrier family 46, member 1)
- Ckmt2 (creatine kinase, mitochondrial 2)
